Organism: Homo sapiens
Source: Enrichr library Rummagene signatures
Set type: gene sets mined from supplementary tables of open-access papers
Resource: https://rummagene.com/

Labelled up (516):
RBP1, MROH7, TAGAP, CACNA1A, DDO, SPAG1, NTRK2, TEKT4, CFC1, CA4, TSPAN14, RHBDL2, CFC1B, FHOD3, DDX31, IL1RAPL2, RAPSN, KRT74, KLK12, MARK1, CRYM, WFDC2, MCMDC2, TRIM64, ASB9,
SRI, KRTAP13-4, VLDLR, MPPED2, ADAMTSL1, SLITRK6, PSG8, ASIC1, IFNA7, SELENBP1, PDE9A, NGEF, PLXNA4, SMOC2, DYNLT2, CSH1, TMEM91, CA1, GRIN2B, DNAAF11, MYH15, NKD1, KRT6C, PRXL2A, PRM1,
SOSTDC1, TRPA1, C1QTNF6, GJB6, TSKS, ATP5MC2, AIFM3, MKX, REN, POLR3A, CYP2B6, EPHB3, PRR9, TPH2, BEX2, SULT1B1, SHC1, CSHL1, ST6GALNAC1, DTNA, FCGBP, TMIGD1, OR2J1, RALGPS1, MOB4,
CEACAM21, TRIM49C, VSIG2, FBXL2, CFAP70, DPP6, DAZ2, TAS2R10, SERP2, RASD1, UGT2A3, PIN4, DEFA5, CFAP263, TRIM51G, SPINK4, ARL14, TLCD4, SYT1, PCSK2, H3C15, GABRB1, SLC17A9, BCAS1, TGFBI,
CNGA1, CXXC4, ALDH1A2, SLC12A3, HAMP, RANBP3L, CGB8, GRHL3, OR4F3, IFNA14, OR4M2, VAV3, PRH1, PCARE, SPINK5, OXGR1, CPE, PNLIPRP2, PADI2, TYRP1, NRXN1, KCNJ6, RETNLB, LY6G6D, PCP4,
SHISA6, PTPN20, SLC35G2, PHGDH, NCR3, IGSF1, HEATR4, FGFBP1, PSG9, PCSK1, ROBO2, MADD, ARSJ, SEMA3C, CFAP20DC, ANO7, CFAP43, ANKRD2, NOX1, SLC4A4, DAPL1, FABP6, FOLH1B, TRIM64C, PRH2,
SLURP1, RNF186, MPDZ, TRIM64B, PTPRR, IFNA2, ARHGAP12, SPATA17, TRIM49, PPP1R14D, FLI1, WFDC10A, LRMDA, RTP3, OR4A5, TPH1, MME, FOLH1, DSC3, MIA, CKB, LCE1E, SYNGR4, KIAA0408, MICOS10-NBL1,
ABCG1, CLCA2, PCLO, FN3K, ATOH1, RBFOX2, EYA2, GPR15LG, CGB7, AGXT2, RORC, WNK4, WFDC10B, DEFB110, SYT4, ADGRG2, PRSS23, DNAH14, TYW1, PRB1, AREG, TNMD, RASL10B, TDRP, SLC28A2,
OR2J2, AXIN2, PLAG1, ENAH, KRTAP20-2, ST6GALNAC4, OLFM3, SLC44A5, LIG3, FABP4, KLHL34, CYP11B2, CEACAM1, LHB, REP15, VDAC2, PSG3, SPAG11B, KCNMA1, SOX2, IFNA17, SPAG16, PCDHA4, MYBL1, ZG16,
CWH43, CGREF1, CACNA1G, ZBTB10, ELAPOR2, SCGB1C2, KRT6A, OR4M2B, TRIM51, LGSN, EPS8L3, TRIM49D2, PRB4, PRKN, MMP7, FRZB, MAP7D2, DAZ1, PITX2, SMPX, NYAP2, NAALADL2, GCG, MPIG6B, KRTAP4-7,
SLC30A10, ST18, ZNF358, OR4A8, DMKN, BEX3, DNM3, CALML3, TBC1D17, ISM1, SNTN, MAT1A, PADI3, PRB2, PHACTR3, CGB5, LTBP1, CEACAM6, LTF, GSG1, RPS6KA6, NR4A1, IFNA6, ZMIZ1, OTC,
DIPK1C, KRT23, ITIH1, NLRP14, NRXN3, SORBS2, KCNH2, CEACAM7, ACTN2, GNGT1, PIGR, SCD, OR1D4, DAZL, HHIP, RIMKLA, EPHB1, CLDN8, PTPRD, IGFBP2, OR4C12, IFNA5, LAMA2, GLRA2, GPT2,
PSG7, BEND2, IFNA4, RBFOX1, KAT6B, CHTF18, OR4F16, H3C14, CGB3, PLTP, TRIM49B, OR4F21, KRT6B, HTR4, CEACAM16, LCE1B, KCNJ18, FZD10, KRTAP4-11, GRM8, TAS2R42, SLC4A1, AQP1, ODAPH, PRKG1,
PSG1, PMFBP1, PCDHA3, KLHL32, L1TD1, MYBPHL, HUNK, GATA4, FXYD3, IFNA16, PRKACB, KEAP1, KRT79, SORBS1, GPRIN2, SCUBE1, BMPR1B, PKD2, GDF10, KANK1, MT4, IGFBPL1, CDH18, TRIM77, CLCA4,
SOWAHA, PRB3, LRRC55, HDX, OR2J3, DNAJC12, TMEM8B, KCNC3, PRKAG2, GNE, ANKRD37, PPP1R9A, TTC24, DKK4, BIN1, PLOD2, PLAC8, IFNA10, SLC4A5, PALM3, STX16, OR4F29, TMEM254, EREG, DNAI4,
ST6GALNAC6, NBL1, IFNA1, ATP2B2, IFNA21, NXPE2, SLC26A2, OXA1L, DAZ4, OGDHL, TMEM176A, VIT, SLC22A2, DDX43, CORO2B, OR1D5, KRTAP13-1, LYPD8, GH2, GUCA1B, PHYHIPL, SERPINA1, KRTAP4-6, RPRML, IFNA8,
ACOXL, ZNF334, S100G, AMFR, SCEL, SLC26A3, EYA1, SATB2, SCGB1C1, TG, ID1, CGB2, ZNF880, IFNA13, KIAA0319, CPA6, ALX1, DEFB1, HSPB6, OR1D2, B3GALT1, NXPE4, AMT, CGB1, POU4F1,
CYP11B1, CCDC166, MS4A12, SLC5A2, CEACAM5, TRIM43B, PSG4, ABCB11, SLCO1A2, BEST2, BEX1, GUCA2B, PDK4, TRIM49D1, CLCA1, NEXN, INSL5, DAZ3, PCCA, PSG6, CCDC169, CACNB2, LMNTD1, GH1, NUTM1,
DPP10, OR4M1, HMGCS2, CBFA2T2, MAP9, CKM, SLC39A2, MYLK, ACOX2, NOG, MOG, CSRNP3, KRTAP13-2, CBS, FRMD3, SYTL2, PDE3A, TFF3, KRTAP4-12, SMPD1, GUCA2A, BSX, SHROOM4, NEB, OR10A6,
LCE1C, TP53BP2, WNT11, L3MBTL1, B4GALNT2, BNIP1, DRC11, NR0B2, NEU4, FOXN4, STX19, GLIS1, KLK8, H3C13, HOXB6, CADM3, GNG4, CSH2, IQCF6, RBP2, ELAVL2, DYDC1, CAPN9, PTPRO, PARP16,
TYW1B, TRIM43, MAPRE3, GABRD, FAXC, ATP6V1G3, SEMA5A, SPAG11A, PRKAA2, UBE2C, CHIA, CACNA2D2, BMP3, PELP1, CADM2, KCNJ12

Gene set: PMC4867661-CAM4-5-1629-s002.xls-up Exp Vs Ctrl-Unnamed 8
Study: PMC4867661
